Organism: Homo sapiens
Source: Harmonizome dataset DISEASES Text-mining Gene-Disease Association Evidence Scores
Set type: disease
Association: gene-disease associations from automated text-mining of biomedical literature
Measurement: association by text-mining

Genes (56):
ENO2, SYP, CD99, RIC8B, AVP, CNGA2, CHGA, SCRT1, SIN3B, SSR2, FLII, CNN1, BACH1, SSTR2, SERPINB3, POMC, CD6, EWSR1, GFAP, ASCL1, COPA, SST, PTGER4, GDF6, TAGLN,
NCAM1, NLRC4, TMTC1, FRS2, OSCAR, RBFOX3, B3GAT1, CALB2, NGFR, PTPRC, SMUG1, CRH, MLANA, KRT1, MAP2, KRT5, TH, FGFR1, MN1, MYCN, CYLD, TOP3A, CENPV, GAP43, GLI2,
PER3, KRT20, DCXR, PGRMC1, MB, PDLIM7

Gene set: olfactory nerve neoplasm
